microRNA set: cytoskeleton organization (GO:0007010)
Species: Homo sapiens
Database: miEAA, GO Annotations indirect mature

microRNAs (1319):
hsa-let-7a-2-3p, hsa-let-7a-5p, hsa-let-7b-5p, hsa-let-7c-5p, hsa-let-7d-5p, hsa-let-7e-5p, hsa-let-7f-5p, hsa-let-7g-3p, hsa-let-7g-5p, hsa-let-7i-5p, hsa-miR-1-3p, hsa-miR-1-5p, hsa-miR-100-3p, hsa-miR-100-5p, hsa-miR-101-3p, hsa-miR-103a-3p, hsa-miR-105-5p, hsa-miR-106a-5p, hsa-miR-106b-5p, hsa-miR-107, hsa-miR-10a-5p, hsa-miR-10b-3p, hsa-miR-10b-5p, hsa-miR-1178-3p, hsa-miR-1178-5p,
hsa-miR-1185-5p, hsa-miR-1193, hsa-miR-1199-5p, hsa-miR-1200, hsa-miR-1202, hsa-miR-1204, hsa-miR-1207-5p, hsa-miR-1224-3p, hsa-miR-1224-5p, hsa-miR-1226-3p, hsa-miR-1228-3p, hsa-miR-1228-5p, hsa-miR-1229-3p, hsa-miR-1233-5p, hsa-miR-1236-3p, hsa-miR-1237-3p, hsa-miR-1238-3p, hsa-miR-124-3p, hsa-miR-1245a, hsa-miR-1247-3p, hsa-miR-1248, hsa-miR-1249-5p, hsa-miR-1250-3p, hsa-miR-1253, hsa-miR-1258,
hsa-miR-125a-3p, hsa-miR-125a-5p, hsa-miR-125b-2-3p, hsa-miR-125b-5p, hsa-miR-126-3p, hsa-miR-126-5p, hsa-miR-1260a, hsa-miR-1260b, hsa-miR-1266-5p, hsa-miR-1269a, hsa-miR-1269b, hsa-miR-127-5p, hsa-miR-1271-3p, hsa-miR-1271-5p, hsa-miR-1273h-5p, hsa-miR-1275, hsa-miR-1277-5p, hsa-miR-1279, hsa-miR-128-3p, hsa-miR-1283, hsa-miR-1285-3p, hsa-miR-1286, hsa-miR-1287-5p, hsa-miR-1289, hsa-miR-129-5p,
hsa-miR-1291, hsa-miR-1292-5p, hsa-miR-1293, hsa-miR-1295b-5p, hsa-miR-1296-5p, hsa-miR-1298-5p, hsa-miR-1301-3p, hsa-miR-1304-3p, hsa-miR-1305, hsa-miR-1306-5p, hsa-miR-130a-3p, hsa-miR-130a-5p, hsa-miR-130b-3p, hsa-miR-130b-5p, hsa-miR-132-3p, hsa-miR-1321, hsa-miR-1322, hsa-miR-1323, hsa-miR-1324, hsa-miR-133a-3p, hsa-miR-133b, hsa-miR-134-3p, hsa-miR-134-5p, hsa-miR-1343-3p, hsa-miR-1343-5p,
hsa-miR-135a-5p, hsa-miR-135b-3p, hsa-miR-135b-5p, hsa-miR-136-3p, hsa-miR-136-5p, hsa-miR-137-3p, hsa-miR-138-1-3p, hsa-miR-139-3p, hsa-miR-139-5p, hsa-miR-140-3p, hsa-miR-140-5p, hsa-miR-141-3p, hsa-miR-141-5p, hsa-miR-142-3p, hsa-miR-143-3p, hsa-miR-143-5p, hsa-miR-144-3p, hsa-miR-145-3p, hsa-miR-145-5p, hsa-miR-1468-3p, hsa-miR-146a-5p, hsa-miR-146b-3p, hsa-miR-146b-5p, hsa-miR-1470, hsa-miR-147a,
hsa-miR-147b-3p, hsa-miR-148b-3p, hsa-miR-149-3p, hsa-miR-149-5p, hsa-miR-150-5p, hsa-miR-151a-3p, hsa-miR-151a-5p, hsa-miR-153-5p, hsa-miR-1537-3p, hsa-miR-1538, hsa-miR-155-3p, hsa-miR-155-5p, hsa-miR-15a-5p, hsa-miR-15b-5p, hsa-miR-16-1-3p, hsa-miR-16-5p, hsa-miR-17-5p, hsa-miR-181b-5p, hsa-miR-181c-5p, hsa-miR-182-5p, hsa-miR-1827, hsa-miR-183-5p, hsa-miR-185-3p, hsa-miR-185-5p, hsa-miR-186-3p,
hsa-miR-186-5p, hsa-miR-187-5p, hsa-miR-188-5p, hsa-miR-18a-3p, hsa-miR-18a-5p, hsa-miR-1908-5p, hsa-miR-1909-3p, hsa-miR-190a-3p, hsa-miR-1910-3p, hsa-miR-1911-3p, hsa-miR-1912-3p, hsa-miR-1913, hsa-miR-1914-3p, hsa-miR-1914-5p, hsa-miR-1915-5p, hsa-miR-192-3p, hsa-miR-192-5p, hsa-miR-193a-3p, hsa-miR-193a-5p, hsa-miR-193b-3p, hsa-miR-195-5p, hsa-miR-196a-3p, hsa-miR-196a-5p, hsa-miR-196b-5p, hsa-miR-197-3p,
hsa-miR-197-5p, hsa-miR-1972, hsa-miR-1976, hsa-miR-199a-3p, hsa-miR-199a-5p, hsa-miR-199b-3p, hsa-miR-19a-3p, hsa-miR-19a-5p, hsa-miR-19b-3p, hsa-miR-200a-3p, hsa-miR-200b-3p, hsa-miR-200c-3p, hsa-miR-202-3p, hsa-miR-202-5p, hsa-miR-203a-3p, hsa-miR-203b-5p, hsa-miR-204-3p, hsa-miR-205-3p, hsa-miR-2053, hsa-miR-206, hsa-miR-208a-3p, hsa-miR-208b-3p, hsa-miR-20a-5p, hsa-miR-20b-5p, hsa-miR-21-5p,
hsa-miR-210-3p, hsa-miR-211-3p, hsa-miR-2110, hsa-miR-2114-5p, hsa-miR-2116-3p, hsa-miR-2117, hsa-miR-212-3p, hsa-miR-212-5p, hsa-miR-214-3p, hsa-miR-214-5p, hsa-miR-215-5p, hsa-miR-216a-5p, hsa-miR-216b-3p, hsa-miR-218-5p, hsa-miR-219b-3p, hsa-miR-22-3p, hsa-miR-221-3p, hsa-miR-222-3p, hsa-miR-223-3p, hsa-miR-223-5p, hsa-miR-224-5p, hsa-miR-2278, hsa-miR-2355-3p, hsa-miR-2392, hsa-miR-23a-3p,
hsa-miR-23a-5p, hsa-miR-23b-3p, hsa-miR-23b-5p, hsa-miR-23c, hsa-miR-24-1-5p, hsa-miR-24-2-5p, hsa-miR-24-3p, hsa-miR-2467-3p, hsa-miR-2467-5p, hsa-miR-25-3p, hsa-miR-25-5p, hsa-miR-2681-5p, hsa-miR-2682-5p, hsa-miR-26a-5p, hsa-miR-26b-5p, hsa-miR-27a-3p, hsa-miR-27b-3p, hsa-miR-297, hsa-miR-29a-3p, hsa-miR-29b-3p, hsa-miR-29c-3p, hsa-miR-301a-3p, hsa-miR-301b-3p, hsa-miR-302a-3p, hsa-miR-302b-3p,
hsa-miR-302c-3p, hsa-miR-302c-5p, hsa-miR-302d-3p, hsa-miR-302e, hsa-miR-302f, hsa-miR-3064-5p, hsa-miR-3065-5p, hsa-miR-30a-3p, hsa-miR-30a-5p, hsa-miR-30b-3p, hsa-miR-30b-5p, hsa-miR-30c-1-3p, hsa-miR-30c-2-3p, hsa-miR-30c-5p, hsa-miR-30d-3p, hsa-miR-30d-5p, hsa-miR-30e-3p, hsa-miR-30e-5p, hsa-miR-31-3p, hsa-miR-31-5p, hsa-miR-3116, hsa-miR-3118, hsa-miR-3119, hsa-miR-3122, hsa-miR-3124-3p,
hsa-miR-3125, hsa-miR-3126-5p, hsa-miR-3127-3p, hsa-miR-3127-5p, hsa-miR-3128, hsa-miR-3129-3p, hsa-miR-3130-3p, hsa-miR-3130-5p, hsa-miR-3132, hsa-miR-3133, hsa-miR-3134, hsa-miR-3135b, hsa-miR-3141, hsa-miR-3144-3p, hsa-miR-3148, hsa-miR-3149, hsa-miR-3150a-3p, hsa-miR-3150b-3p, hsa-miR-3151-5p, hsa-miR-3152-5p, hsa-miR-3157-5p, hsa-miR-3159, hsa-miR-3160-3p, hsa-miR-3160-5p, hsa-miR-3161,
hsa-miR-3162-3p, hsa-miR-3163, hsa-miR-3164, hsa-miR-3165, hsa-miR-3166, hsa-miR-3170, hsa-miR-3173-3p, hsa-miR-3174, hsa-miR-3175, hsa-miR-3176, hsa-miR-3177-5p, hsa-miR-3178, hsa-miR-3179, hsa-miR-3183, hsa-miR-3185, hsa-miR-3187-3p, hsa-miR-3187-5p, hsa-miR-3188, hsa-miR-3189-3p, hsa-miR-3190-3p, hsa-miR-3190-5p, hsa-miR-3192-5p, hsa-miR-3195, hsa-miR-3198, hsa-miR-3199,
hsa-miR-32-3p, hsa-miR-32-5p, hsa-miR-3202, hsa-miR-320a-3p, hsa-miR-320b, hsa-miR-320c, hsa-miR-320d, hsa-miR-323a-3p, hsa-miR-323b-5p, hsa-miR-324-3p, hsa-miR-324-5p, hsa-miR-328-3p, hsa-miR-328-5p, hsa-miR-329-3p, hsa-miR-329-5p, hsa-miR-330-3p, hsa-miR-330-5p, hsa-miR-331-3p, hsa-miR-331-5p, hsa-miR-335-3p, hsa-miR-335-5p, hsa-miR-337-3p, hsa-miR-338-5p, hsa-miR-339-5p, hsa-miR-33a-3p,
hsa-miR-33a-5p, hsa-miR-33b-3p, hsa-miR-33b-5p, hsa-miR-340-3p, hsa-miR-342-3p, hsa-miR-342-5p, hsa-miR-346, hsa-miR-34a-5p, hsa-miR-34b-3p, hsa-miR-34b-5p, hsa-miR-34c-5p, hsa-miR-3529-3p, hsa-miR-3529-5p, hsa-miR-3605-5p, hsa-miR-3606-3p, hsa-miR-3609, hsa-miR-361-3p, hsa-miR-361-5p, hsa-miR-3611, hsa-miR-3613-3p, hsa-miR-3614-5p, hsa-miR-3616-5p, hsa-miR-3617-5p, hsa-miR-3618, hsa-miR-3619-5p,
hsa-miR-362-3p, hsa-miR-362-5p, hsa-miR-3622a-5p, hsa-miR-363-3p, hsa-miR-363-5p, hsa-miR-3649, hsa-miR-3652, hsa-miR-3658, hsa-miR-365a-3p, hsa-miR-365a-5p, hsa-miR-365b-3p, hsa-miR-365b-5p, hsa-miR-3661, hsa-miR-3663-5p, hsa-miR-3665, hsa-miR-3666, hsa-miR-3667-3p, hsa-miR-367-3p, hsa-miR-3671, hsa-miR-3674, hsa-miR-3677-5p, hsa-miR-3678-3p, hsa-miR-3679-3p, hsa-miR-3679-5p, hsa-miR-3680-3p,
hsa-miR-3681-5p, hsa-miR-3682-5p, hsa-miR-3685, hsa-miR-3686, hsa-miR-3688-3p, hsa-miR-3688-5p, hsa-miR-3689a-3p, hsa-miR-3689b-3p, hsa-miR-3689c, hsa-miR-3689d, hsa-miR-3691-5p, hsa-miR-3692-3p, hsa-miR-3692-5p, hsa-miR-370-3p, hsa-miR-3714, hsa-miR-371a-5p, hsa-miR-371b-5p, hsa-miR-372-3p, hsa-miR-372-5p, hsa-miR-373-3p, hsa-miR-373-5p, hsa-miR-374a-3p, hsa-miR-374a-5p, hsa-miR-374b-5p, hsa-miR-374c-5p,
hsa-miR-375-3p, hsa-miR-376c-3p, hsa-miR-377-3p, hsa-miR-377-5p, hsa-miR-378a-3p, hsa-miR-378a-5p, hsa-miR-379-5p, hsa-miR-381-5p, hsa-miR-383-3p, hsa-miR-383-5p, hsa-miR-384, hsa-miR-3908, hsa-miR-3909, hsa-miR-3912-3p, hsa-miR-3913-5p, hsa-miR-3914, hsa-miR-3915, hsa-miR-3916, hsa-miR-3918, hsa-miR-3922-3p, hsa-miR-3924, hsa-miR-3926, hsa-miR-3927-3p, hsa-miR-3927-5p, hsa-miR-3928-3p,
hsa-miR-3928-5p, hsa-miR-3929, hsa-miR-3934-3p, hsa-miR-3934-5p, hsa-miR-3936, hsa-miR-3937, hsa-miR-3940-3p, hsa-miR-3941, hsa-miR-3942-3p, hsa-miR-3942-5p, hsa-miR-3944-5p, hsa-miR-3945, hsa-miR-3960, hsa-miR-3972, hsa-miR-3975, hsa-miR-3976, hsa-miR-3978, hsa-miR-409-3p, hsa-miR-410-3p, hsa-miR-410-5p, hsa-miR-412-3p, hsa-miR-423-3p, hsa-miR-423-5p, hsa-miR-424-5p, hsa-miR-425-5p,
hsa-miR-4251, hsa-miR-4252, hsa-miR-4253, hsa-miR-4256, hsa-miR-4257, hsa-miR-4258, hsa-miR-4261, hsa-miR-4264, hsa-miR-4266, hsa-miR-4267, hsa-miR-4269, hsa-miR-4270, hsa-miR-4271, hsa-miR-4272, hsa-miR-4273, hsa-miR-4275, hsa-miR-4277, hsa-miR-4278, hsa-miR-4279, hsa-miR-4283, hsa-miR-4284, hsa-miR-4287, hsa-miR-4289, hsa-miR-429, hsa-miR-4293,
hsa-miR-4294, hsa-miR-4295, hsa-miR-4300, hsa-miR-4302, hsa-miR-4303, hsa-miR-4306, hsa-miR-4307, hsa-miR-4308, hsa-miR-4309, hsa-miR-431-5p, hsa-miR-4310, hsa-miR-4311, hsa-miR-4316, hsa-miR-432-3p, hsa-miR-432-5p, hsa-miR-4324, hsa-miR-4325, hsa-miR-4326, hsa-miR-4327, hsa-miR-4328, hsa-miR-4329, hsa-miR-433-3p, hsa-miR-4421, hsa-miR-4422, hsa-miR-4424,
hsa-miR-4429, hsa-miR-4430, hsa-miR-4432, hsa-miR-4433a-3p, hsa-miR-4433b-3p, hsa-miR-4433b-5p, hsa-miR-4434, hsa-miR-4436a, hsa-miR-4436b-3p, hsa-miR-4437, hsa-miR-4438, hsa-miR-4441, hsa-miR-4446-5p, hsa-miR-4447, hsa-miR-4448, hsa-miR-4450, hsa-miR-4451, hsa-miR-4453, hsa-miR-4454, hsa-miR-4456, hsa-miR-4457, hsa-miR-4458, hsa-miR-4460, hsa-miR-4463, hsa-miR-4466,
hsa-miR-4467, hsa-miR-4468, hsa-miR-4469, hsa-miR-4471, hsa-miR-4472, hsa-miR-4474-3p, hsa-miR-4476, hsa-miR-4477a, hsa-miR-4478, hsa-miR-4482-3p, hsa-miR-4482-5p, hsa-miR-4483, hsa-miR-4484, hsa-miR-4485-5p, hsa-miR-4487, hsa-miR-4489, hsa-miR-4490, hsa-miR-4492, hsa-miR-4493, hsa-miR-4494, hsa-miR-4498, hsa-miR-4499, hsa-miR-449a, hsa-miR-449b-5p, hsa-miR-449c-5p,
hsa-miR-4500, hsa-miR-4501, hsa-miR-4504, hsa-miR-4505, hsa-miR-4506, hsa-miR-450a-1-3p, hsa-miR-450b-5p, hsa-miR-4510, hsa-miR-4514, hsa-miR-4515, hsa-miR-4516, hsa-miR-4518, hsa-miR-451b, hsa-miR-452-5p, hsa-miR-4520-2-3p, hsa-miR-4524a-3p, hsa-miR-4524b-3p, hsa-miR-4525, hsa-miR-4529-3p, hsa-miR-4529-5p, hsa-miR-4533, hsa-miR-4534, hsa-miR-4535, hsa-miR-4536-5p, hsa-miR-4537,
hsa-miR-4538, hsa-miR-454-3p, hsa-miR-455-3p, hsa-miR-455-5p, hsa-miR-4632-5p, hsa-miR-4635, hsa-miR-4640-3p, hsa-miR-4641, hsa-miR-4642, hsa-miR-4643, hsa-miR-4644, hsa-miR-4645-5p, hsa-miR-4646-3p, hsa-miR-4646-5p, hsa-miR-4648, hsa-miR-4649-3p, hsa-miR-4649-5p, hsa-miR-4651, hsa-miR-4652-3p, hsa-miR-4652-5p, hsa-miR-4653-3p, hsa-miR-4654, hsa-miR-4659a-3p, hsa-miR-4659b-3p, hsa-miR-466,
hsa-miR-4660, hsa-miR-4662a-5p, hsa-miR-4663, hsa-miR-4664-5p, hsa-miR-4665-5p, hsa-miR-4667-3p, hsa-miR-4667-5p, hsa-miR-4668-3p, hsa-miR-4668-5p, hsa-miR-4670-3p, hsa-miR-4672, hsa-miR-4673, hsa-miR-4678, hsa-miR-4684-5p, hsa-miR-4685-3p, hsa-miR-4685-5p, hsa-miR-4690-5p, hsa-miR-4691-3p, hsa-miR-4692, hsa-miR-4694-5p, hsa-miR-4695-3p, hsa-miR-4695-5p, hsa-miR-4696, hsa-miR-4697-3p, hsa-miR-4698,
hsa-miR-4700-5p, hsa-miR-4701-5p, hsa-miR-4703-5p, hsa-miR-4704-5p, hsa-miR-4705, hsa-miR-4706, hsa-miR-4707-3p, hsa-miR-4708-5p, hsa-miR-4709-3p, hsa-miR-4711-3p, hsa-miR-4712-3p, hsa-miR-4713-5p, hsa-miR-4716-3p, hsa-miR-4717-5p, hsa-miR-4720-5p, hsa-miR-4722-3p, hsa-miR-4722-5p, hsa-miR-4723-3p, hsa-miR-4723-5p, hsa-miR-4724-3p, hsa-miR-4725-3p, hsa-miR-4728-5p, hsa-miR-4729, hsa-miR-4730, hsa-miR-4731-5p,
hsa-miR-4733-3p, hsa-miR-4734, hsa-miR-4736, hsa-miR-4739, hsa-miR-4740-5p, hsa-miR-4742-3p, hsa-miR-4743-3p, hsa-miR-4743-5p, hsa-miR-4745-3p, hsa-miR-4747-3p, hsa-miR-4747-5p, hsa-miR-4749-5p, hsa-miR-4750-3p, hsa-miR-4751, hsa-miR-4753-3p, hsa-miR-4753-5p, hsa-miR-4755-5p, hsa-miR-4756-5p, hsa-miR-4761-3p, hsa-miR-4761-5p, hsa-miR-4762-3p, hsa-miR-4762-5p, hsa-miR-4763-3p, hsa-miR-4763-5p, hsa-miR-4766-3p,
hsa-miR-4768-3p, hsa-miR-4768-5p, hsa-miR-4769-5p, hsa-miR-4770, hsa-miR-4772-3p, hsa-miR-4772-5p, hsa-miR-4773, hsa-miR-4774-3p, hsa-miR-4775, hsa-miR-4776-3p, hsa-miR-4776-5p, hsa-miR-4777-5p, hsa-miR-4778-3p, hsa-miR-4778-5p, hsa-miR-4779, hsa-miR-4781-5p, hsa-miR-4783-5p, hsa-miR-4784, hsa-miR-4786-5p, hsa-miR-4789-3p, hsa-miR-4794, hsa-miR-4795-3p, hsa-miR-4795-5p, hsa-miR-4796-3p, hsa-miR-4797-3p,
hsa-miR-4797-5p, hsa-miR-4799-3p, hsa-miR-4802-5p, hsa-miR-483-3p, hsa-miR-483-5p, hsa-miR-484, hsa-miR-485-3p, hsa-miR-485-5p, hsa-miR-486-3p, hsa-miR-489-5p, hsa-miR-490-3p, hsa-miR-490-5p, hsa-miR-491-5p, hsa-miR-492, hsa-miR-494-5p, hsa-miR-495-3p, hsa-miR-496, hsa-miR-497-5p, hsa-miR-498-5p, hsa-miR-4999-5p, hsa-miR-499a-5p, hsa-miR-5000-3p, hsa-miR-5000-5p, hsa-miR-5001-3p, hsa-miR-5001-5p,
hsa-miR-5003-3p, hsa-miR-5006-3p, hsa-miR-5006-5p, hsa-miR-5007-3p, hsa-miR-5008-3p, hsa-miR-5008-5p, hsa-miR-5009-5p, hsa-miR-500a-3p, hsa-miR-500b-5p, hsa-miR-5010-3p, hsa-miR-5010-5p, hsa-miR-5011-5p, hsa-miR-502-5p, hsa-miR-5047, hsa-miR-505-3p, hsa-miR-505-5p, hsa-miR-507, hsa-miR-508-3p, hsa-miR-508-5p, hsa-miR-5088-3p, hsa-miR-5089-3p, hsa-miR-5089-5p, hsa-miR-509-3p, hsa-miR-5090, hsa-miR-5093,
hsa-miR-510-3p, hsa-miR-5100, hsa-miR-511-3p, hsa-miR-511-5p, hsa-miR-512-3p, hsa-miR-513a-3p, hsa-miR-513b-5p, hsa-miR-513c-3p, hsa-miR-515-3p, hsa-miR-5186, hsa-miR-5188, hsa-miR-5189-5p, hsa-miR-518a-5p, hsa-miR-518d-5p, hsa-miR-518e-5p, hsa-miR-518f-5p, hsa-miR-5194, hsa-miR-5196-3p, hsa-miR-5196-5p, hsa-miR-5197-3p, hsa-miR-519a-3p, hsa-miR-519a-5p, hsa-miR-519b-3p, hsa-miR-519b-5p, hsa-miR-519c-3p,
hsa-miR-519c-5p, hsa-miR-519d-3p, hsa-miR-519e-3p, hsa-miR-520a-3p, hsa-miR-520b-3p, hsa-miR-520c-3p, hsa-miR-520c-5p, hsa-miR-520d-3p, hsa-miR-520d-5p, hsa-miR-520e-3p, hsa-miR-520g-3p, hsa-miR-520g-5p, hsa-miR-520h, hsa-miR-522-5p, hsa-miR-523-5p, hsa-miR-524-5p, hsa-miR-526a-5p, hsa-miR-526b-3p, hsa-miR-526b-5p, hsa-miR-527, hsa-miR-532-3p, hsa-miR-539-3p, hsa-miR-539-5p, hsa-miR-541-3p, hsa-miR-542-3p,
hsa-miR-542-5p, hsa-miR-544b, hsa-miR-545-3p, hsa-miR-545-5p, hsa-miR-548a-3p, hsa-miR-548ac, hsa-miR-548ad-3p, hsa-miR-548ae-3p, hsa-miR-548ah-3p, hsa-miR-548ah-5p, hsa-miR-548aj-3p, hsa-miR-548aj-5p, hsa-miR-548am-3p, hsa-miR-548an, hsa-miR-548aq-3p, hsa-miR-548ar-3p, hsa-miR-548at-3p, hsa-miR-548at-5p, hsa-miR-548au-3p, hsa-miR-548av-3p, hsa-miR-548aw, hsa-miR-548ay-3p, hsa-miR-548az-3p, hsa-miR-548az-5p, hsa-miR-548bb-3p,
hsa-miR-548c-3p, hsa-miR-548d-3p, hsa-miR-548e-3p, hsa-miR-548e-5p, hsa-miR-548f-3p, hsa-miR-548f-5p, hsa-miR-548g-3p, hsa-miR-548g-5p, hsa-miR-548h-3p, hsa-miR-548j-3p, hsa-miR-548l, hsa-miR-548n, hsa-miR-548o-3p, hsa-miR-548p, hsa-miR-548t-5p, hsa-miR-548u, hsa-miR-548v, hsa-miR-548x-3p, hsa-miR-548x-5p, hsa-miR-548z, hsa-miR-550a-3-5p, hsa-miR-550a-5p, hsa-miR-550b-2-5p, hsa-miR-551b-5p, hsa-miR-552-3p,
hsa-miR-552-5p, hsa-miR-553, hsa-miR-556-3p, hsa-miR-557, hsa-miR-5571-3p, hsa-miR-5572, hsa-miR-5579-3p, hsa-miR-558, hsa-miR-5580-3p, hsa-miR-5580-5p, hsa-miR-5581-3p, hsa-miR-5582-3p, hsa-miR-5582-5p, hsa-miR-5583-5p, hsa-miR-5584-5p, hsa-miR-5586-3p, hsa-miR-5587-3p, hsa-miR-5588-5p, hsa-miR-5589-5p, hsa-miR-5591-3p, hsa-miR-5591-5p, hsa-miR-564, hsa-miR-567, hsa-miR-5680, hsa-miR-5682,
hsa-miR-5688, hsa-miR-5689, hsa-miR-569, hsa-miR-5690, hsa-miR-5692a, hsa-miR-5694, hsa-miR-5696, hsa-miR-5698, hsa-miR-5699-3p, hsa-miR-5700, hsa-miR-5702, hsa-miR-5703, hsa-miR-573, hsa-miR-5739, hsa-miR-574-5p, hsa-miR-5787, hsa-miR-579-3p, hsa-miR-580-5p, hsa-miR-582-5p, hsa-miR-584-3p, hsa-miR-586, hsa-miR-588, hsa-miR-589-5p, hsa-miR-590-3p, hsa-miR-591,
hsa-miR-593-3p, hsa-miR-593-5p, hsa-miR-596, hsa-miR-597-5p, hsa-miR-599, hsa-miR-601, hsa-miR-603, hsa-miR-605-3p, hsa-miR-605-5p, hsa-miR-607, hsa-miR-6071, hsa-miR-6072, hsa-miR-6074, hsa-miR-6077, hsa-miR-6079, hsa-miR-608, hsa-miR-6081, hsa-miR-6083, hsa-miR-6086, hsa-miR-6088, hsa-miR-6089, hsa-miR-6090, hsa-miR-610, hsa-miR-612, hsa-miR-6124,
hsa-miR-6126, hsa-miR-6127, hsa-miR-6128, hsa-miR-6129, hsa-miR-613, hsa-miR-6130, hsa-miR-6132, hsa-miR-6133, hsa-miR-6134, hsa-miR-615-3p, hsa-miR-615-5p, hsa-miR-616-5p, hsa-miR-617, hsa-miR-619-5p, hsa-miR-620, hsa-miR-625-5p, hsa-miR-627-3p, hsa-miR-630, hsa-miR-631, hsa-miR-634, hsa-miR-641, hsa-miR-642a-3p, hsa-miR-642a-5p, hsa-miR-642b-3p, hsa-miR-6499-3p,
hsa-miR-6500-3p, hsa-miR-6501-3p, hsa-miR-6502-3p, hsa-miR-6504-3p, hsa-miR-6504-5p, hsa-miR-6505-3p, hsa-miR-6506-5p, hsa-miR-6507-3p, hsa-miR-6507-5p, hsa-miR-6508-5p, hsa-miR-6509-5p, hsa-miR-651-5p, hsa-miR-6510-5p, hsa-miR-6511a-5p, hsa-miR-6512-3p, hsa-miR-6513-5p, hsa-miR-6514-3p, hsa-miR-6514-5p, hsa-miR-6515-5p, hsa-miR-6516-5p, hsa-miR-652-3p, hsa-miR-654-5p, hsa-miR-655-3p, hsa-miR-655-5p, hsa-miR-656-5p,
hsa-miR-657, hsa-miR-658, hsa-miR-659-5p, hsa-miR-660-3p, hsa-miR-661, hsa-miR-663a, hsa-miR-663b, hsa-miR-664a-3p, hsa-miR-664a-5p, hsa-miR-664b-3p, hsa-miR-665, hsa-miR-670-3p, hsa-miR-670-5p, hsa-miR-671-5p, hsa-miR-6715b-5p, hsa-miR-6716-5p, hsa-miR-6718-5p, hsa-miR-6720-3p, hsa-miR-6720-5p, hsa-miR-6721-5p, hsa-miR-6722-3p, hsa-miR-6726-5p, hsa-miR-6727-3p, hsa-miR-6729-3p, hsa-miR-6729-5p,
hsa-miR-6731-5p, hsa-miR-6732-5p, hsa-miR-6734-3p, hsa-miR-6735-5p, hsa-miR-6736-3p, hsa-miR-6737-3p, hsa-miR-6737-5p, hsa-miR-6738-5p, hsa-miR-6740-3p, hsa-miR-6740-5p, hsa-miR-6742-3p, hsa-miR-6742-5p, hsa-miR-6745, hsa-miR-6746-5p, hsa-miR-6747-3p, hsa-miR-6747-5p, hsa-miR-6748-3p, hsa-miR-6748-5p, hsa-miR-6749-3p, hsa-miR-675-5p, hsa-miR-6751-3p, hsa-miR-6751-5p, hsa-miR-6752-5p, hsa-miR-6753-5p, hsa-miR-6754-3p,
hsa-miR-6754-5p, hsa-miR-6755-3p, hsa-miR-6756-3p, hsa-miR-6756-5p, hsa-miR-6758-3p, hsa-miR-6758-5p, hsa-miR-676-3p, hsa-miR-676-5p, hsa-miR-6760-5p, hsa-miR-6761-3p, hsa-miR-6761-5p, hsa-miR-6762-5p, hsa-miR-6763-5p, hsa-miR-6766-5p, hsa-miR-6768-3p, hsa-miR-6768-5p, hsa-miR-6769a-5p, hsa-miR-6769b-3p, hsa-miR-6769b-5p, hsa-miR-6771-3p, hsa-miR-6775-3p, hsa-miR-6775-5p, hsa-miR-6777-5p, hsa-miR-6778-3p, hsa-miR-6778-5p,
hsa-miR-6779-5p, hsa-miR-6780a-3p, hsa-miR-6780a-5p, hsa-miR-6780b-5p, hsa-miR-6782-3p, hsa-miR-6782-5p, hsa-miR-6783-3p, hsa-miR-6783-5p, hsa-miR-6785-3p, hsa-miR-6785-5p, hsa-miR-6786-3p, hsa-miR-6787-3p, hsa-miR-6787-5p, hsa-miR-6788-5p, hsa-miR-6789-3p, hsa-miR-6789-5p, hsa-miR-6790-3p, hsa-miR-6791-3p, hsa-miR-6794-5p, hsa-miR-6795-3p, hsa-miR-6796-3p, hsa-miR-6797-5p, hsa-miR-6799-5p, hsa-miR-6800-3p, hsa-miR-6801-3p,
hsa-miR-6803-5p, hsa-miR-6804-3p, hsa-miR-6804-5p, hsa-miR-6805-5p, hsa-miR-6806-3p, hsa-miR-6807-5p, hsa-miR-6808-5p, hsa-miR-6809-3p, hsa-miR-6810-3p, hsa-miR-6811-3p, hsa-miR-6812-5p, hsa-miR-6815-5p, hsa-miR-6817-3p, hsa-miR-6818-3p, hsa-miR-6818-5p, hsa-miR-6819-3p, hsa-miR-6819-5p, hsa-miR-6820-3p, hsa-miR-6821-3p, hsa-miR-6823-5p, hsa-miR-6824-5p, hsa-miR-6825-3p, hsa-miR-6825-5p, hsa-miR-6826-3p, hsa-miR-6827-3p,
hsa-miR-6827-5p, hsa-miR-6828-3p, hsa-miR-6828-5p, hsa-miR-6829-3p, hsa-miR-6831-3p, hsa-miR-6831-5p, hsa-miR-6832-3p, hsa-miR-6833-3p, hsa-miR-6835-5p, hsa-miR-6836-3p, hsa-miR-6836-5p, hsa-miR-6837-3p, hsa-miR-6837-5p, hsa-miR-6838-3p, hsa-miR-6838-5p, hsa-miR-6840-5p, hsa-miR-6841-3p, hsa-miR-6841-5p, hsa-miR-6842-5p, hsa-miR-6843-3p, hsa-miR-6845-3p, hsa-miR-6845-5p, hsa-miR-6846-3p, hsa-miR-6847-3p, hsa-miR-6847-5p,
hsa-miR-6848-3p, hsa-miR-6849-3p, hsa-miR-6849-5p, hsa-miR-6850-5p, hsa-miR-6851-3p, hsa-miR-6851-5p, hsa-miR-6852-3p, hsa-miR-6852-5p, hsa-miR-6854-3p, hsa-miR-6854-5p, hsa-miR-6855-5p, hsa-miR-6856-5p, hsa-miR-6857-3p, hsa-miR-6857-5p, hsa-miR-6859-3p, hsa-miR-6859-5p, hsa-miR-6860, hsa-miR-6861-3p, hsa-miR-6862-5p, hsa-miR-6864-5p, hsa-miR-6865-5p, hsa-miR-6866-3p, hsa-miR-6867-5p, hsa-miR-6868-3p, hsa-miR-6868-5p,
hsa-miR-6869-5p, hsa-miR-6870-5p, hsa-miR-6871-3p, hsa-miR-6872-3p, hsa-miR-6873-3p, hsa-miR-6873-5p, hsa-miR-6875-3p, hsa-miR-6875-5p, hsa-miR-6876-5p, hsa-miR-6877-3p, hsa-miR-6878-5p, hsa-miR-6879-3p, hsa-miR-6879-5p, hsa-miR-6880-5p, hsa-miR-6881-3p, hsa-miR-6881-5p, hsa-miR-6882-3p, hsa-miR-6883-3p, hsa-miR-6883-5p, hsa-miR-6884-5p, hsa-miR-6885-5p, hsa-miR-6887-3p, hsa-miR-6889-3p, hsa-miR-6889-5p, hsa-miR-6890-3p,
hsa-miR-6891-3p, hsa-miR-6891-5p, hsa-miR-6893-3p, hsa-miR-6893-5p, hsa-miR-6894-5p, hsa-miR-6895-3p, hsa-miR-7-1-3p, hsa-miR-7-2-3p, hsa-miR-7-5p, hsa-miR-7106-3p, hsa-miR-7106-5p, hsa-miR-7108-5p, hsa-miR-7109-3p, hsa-miR-7110-3p, hsa-miR-7110-5p, hsa-miR-7111-3p, hsa-miR-7111-5p, hsa-miR-7113-5p, hsa-miR-7114-5p, hsa-miR-7150, hsa-miR-7151-3p, hsa-miR-7151-5p, hsa-miR-7152-3p, hsa-miR-7153-3p, hsa-miR-7153-5p,
hsa-miR-7154-3p, hsa-miR-7156-3p, hsa-miR-7156-5p, hsa-miR-7157-3p, hsa-miR-7157-5p, hsa-miR-7159-3p, hsa-miR-7160-5p, hsa-miR-7161-5p, hsa-miR-744-5p, hsa-miR-7515, hsa-miR-759, hsa-miR-760, hsa-miR-762, hsa-miR-765, hsa-miR-766-3p, hsa-miR-766-5p, hsa-miR-770-5p, hsa-miR-7703, hsa-miR-7704, hsa-miR-7706, hsa-miR-7843-3p, hsa-miR-7843-5p, hsa-miR-7845-5p, hsa-miR-7847-3p, hsa-miR-7848-3p,
hsa-miR-7850-5p, hsa-miR-7851-3p, hsa-miR-7853-5p, hsa-miR-7977, hsa-miR-802, hsa-miR-8052, hsa-miR-8055, hsa-miR-8058, hsa-miR-8059, hsa-miR-8062, hsa-miR-8063, hsa-miR-8064, hsa-miR-8067, hsa-miR-8068, hsa-miR-8069, hsa-miR-8071, hsa-miR-8072, hsa-miR-8074, hsa-miR-8075, hsa-miR-8077, hsa-miR-8078, hsa-miR-8079, hsa-miR-8082, hsa-miR-8083, hsa-miR-8084,
hsa-miR-8085, hsa-miR-8087, hsa-miR-8089, hsa-miR-8485, hsa-miR-873-3p, hsa-miR-873-5p, hsa-miR-874-5p, hsa-miR-875-3p, hsa-miR-875-5p, hsa-miR-877-3p, hsa-miR-877-5p, hsa-miR-885-3p, hsa-miR-887-3p, hsa-miR-887-5p, hsa-miR-888-5p, hsa-miR-889-3p, hsa-miR-889-5p, hsa-miR-890, hsa-miR-891a-3p, hsa-miR-892a, hsa-miR-892b, hsa-miR-892c-5p, hsa-miR-9-3p, hsa-miR-920, hsa-miR-92a-2-5p,
hsa-miR-92a-3p, hsa-miR-92b-3p, hsa-miR-93-3p, hsa-miR-93-5p, hsa-miR-933, hsa-miR-935, hsa-miR-939-3p, hsa-miR-939-5p, hsa-miR-940, hsa-miR-942-5p, hsa-miR-944, hsa-miR-9500, hsa-miR-96-3p, hsa-miR-96-5p, hsa-miR-98-5p, hsa-miR-99a-3p, hsa-miR-99a-5p, hsa-miR-99b-3p, hsa-miR-99b-5p
